Organism: Candida parapsilosis CDC317
Source: Gene Ontology annotations
Aspect: cellular component
Evidence codes: IEA electronic annotation

Genes annotated directly (2):
- SAC6 (fimbrin): located in, IEA
- TPM2 (tropomyosin): located in, IEA

GO term: formin-nucleated actin cable
An actin filament bundle that consists of short filaments organized into bundles of uniform polarity, and is nucleated by formins. In fungal cells, myosin motors transport cargo along actin cables toward sites of polarized cell growth; actin cables may play a similar role in pollen tube growth.
Identifier: GO:0070648
Parent terms: is a parallel actin filament bundle
